Organism: Homo sapiens
Source: miEAA, GO Annotations indirect mature

microRNAs (49):
hsa-let-7b-5p, hsa-miR-124-3p, hsa-miR-1264, hsa-miR-128-3p, hsa-miR-1305, hsa-miR-137-3p, hsa-miR-143-3p, hsa-miR-145-5p, hsa-miR-146a-5p, hsa-miR-148b-3p, hsa-miR-181a-5p, hsa-miR-183-3p, hsa-miR-192-3p, hsa-miR-196a-5p, hsa-miR-199a-5p, hsa-miR-199b-5p, hsa-miR-200c-3p, hsa-miR-208a-5p, hsa-miR-208b-5p, hsa-miR-21-5p, hsa-miR-214-3p, hsa-miR-26a-5p, hsa-miR-26b-5p, hsa-miR-3121-5p, hsa-miR-34a-5p,
hsa-miR-34b-3p, hsa-miR-3613-3p, hsa-miR-3691-5p, hsa-miR-375-3p, hsa-miR-376b-5p, hsa-miR-376c-5p, hsa-miR-410-3p, hsa-miR-4282, hsa-miR-4326, hsa-miR-4452, hsa-miR-4480, hsa-miR-4635, hsa-miR-4698, hsa-miR-4752, hsa-miR-5003-3p, hsa-miR-524-5p, hsa-miR-5701, hsa-miR-607, hsa-miR-6079, hsa-miR-6512-5p, hsa-miR-6833-5p, hsa-miR-8056, hsa-miR-8063, hsa-miR-98-5p

microRNA set: pulmonary artery morphogenesis (GO:0061156)
